17638852-Table4
Homo sapiens, Harmonizome dataset GeneSigDB Published Gene Signatures

Study: PMID:17638852
Link: http://genesigdb.org/genesigdb/signaturedetail.jsp?signatureId=17638852-Table4
Set type: PubMedID
Association: gene-PubMedID associations by PubMedID of publication reporting gene signature
Measurement: association by data aggregation

Genes (34):
- IL1RN (interleukin 1 receptor antagonist)
- SERPINB3 (serpin family B member 3)
- KRT6A (keratin 6A)
- DUSP1 (dual specificity phosphatase 1)
- FGFBP1 (fibroblast growth factor binding protein 1)
- RAB6A (RAB6A, member RAS oncogene family)
- MCL1 (MCL1 apoptosis regulator, BCL2 family member)
- KRT16 (keratin 16)
- IL13RA2 (interleukin 13 receptor subunit alpha 2)
- WNT5A (Wnt family member 5A)
- SELE (selectin E)
- S100A2 (S100 calcium binding protein A2)
- FOSL1 (FOS like 1, AP-1 transcription factor subunit)
- LTB4R (leukotriene B4 receptor)
- YES1 (YES proto-oncogene 1, Src family tyrosine kinase)
- TNFAIP6 (TNF alpha induced protein 6)
- MMP12 (matrix metallopeptidase 12)
- ITGB4 (integrin subunit beta 4)
- SOCS3 (suppressor of cytokine signaling 3)
- SERPINB4 (serpin family B member 4)
- TGFA (transforming growth factor alpha)
- JUNB (JunB proto-oncogene, AP-1 transcription factor subunit)
- IVL (involucrin)
- KRT17 (keratin 17)
- ITGA6 (integrin subunit alpha 6)
- TNFRSF21 (TNF receptor superfamily member 21)
- SERPINB1 (serpin family B member 1)
- ID1 (inhibitor of DNA binding 1)
- CEACAM1 (CEA cell adhesion molecule 1)
- FGFR2 (fibroblast growth factor receptor 2)
- JAG1 (jagged canonical Notch ligand 1)
- SERPINB13 (serpin family B member 13)
- CCL2 (C-C motif chemokine ligand 2)
- DUSP3 (dual specificity phosphatase 3)
